Organism: Saccharomyces cerevisiae S288C
Source: Gene Ontology annotations
Aspect: molecular function
Evidence codes: IMP mutant phenotype; NAS non-traceable author statement

Genes annotated directly (1):
- ERG26 (sterol-4-alpha-carboxylate 3-dehydrogenase (decarboxylating)): enables, IMP (part of ergosterol biosynthetic process; has input 4beta-methylzymosterol-4alpha-carboxylate; has output 3-dehydro-4-methylzymosterol) PMID:9811880; IMP (part of ergosterol biosynthetic process; has input 4-carboxyzymosterol(1-)) PMID:9811880

Complexes and other annotated entities (1):
- ERG25-ERG26-ERG27 ergosterol biosynthesis complex: enables, NAS PMID:9811880

GO term: 3-beta-hydroxysteroid dehydrogenase (NAD+)/C4-decarboxylase activity
Catalysis of the reaction: a 3-beta-hydroxysteroid-4-alpha-carboxylate + NAD+ = a 3-oxosteroid + CO2 + NADH.
Identifier: GO:0102175
Parent terms: is a 3-beta-hydroxysteroid dehydrogenase [NAD(P)+]/C4-decarboxylase activity
